Organism: Homo sapiens
Source: GenCC gene-disease validity submissions

Genes (1):
- IGF2 (insulin like growth factor 2): definitive (autosomal dominant, G2P)

Disease: Beckwith-Wiedemann syndrome due to imprinting defect of 11p15
Identifier: MONDO:0016475
